GO term: nascent polypeptide-associated complex binding
Species: Saccharomyces cerevisiae S288C
Database: Gene Ontology annotations
Description: Binding to nascent polypeptide-associated complex, a heterodimeric protein complex that can reversibly bind to ribosomes and is located in direct proximity to newly synthesized polypeptide chains as they emerge from the ribosome.
Identifier: GO:1990593
Synonyms: NAC binding; NACA binding
Parent terms: is a protein-containing complex binding
Aspect: molecular function
Evidence codes: IBA biological aspect of ancestor; IDA direct assay; IEA electronic annotation

Genes annotated directly (3):
- OM14 (Om14p): enables, IDA PMID:25487825; IEA; IBA
- TMA108 (Tma108p): enables, IDA PMID:27580715
- CHP1 (ribosome-associated Tef1p biogenesis chaperone CHP1): enables, IDA (part of 'de novo' cotranslational protein folding) PMID:38360885
